microRNA set: Processive synthesis on the lagging strand
Species: Homo sapiens
Database: miEAA, miRPathDB Reactome mature

microRNAs (9):
- hsa-let-7e-5p
- hsa-miR-3945
- hsa-miR-6862-5p
- hsa-miR-193b-3p
- hsa-miR-6823-3p
- hsa-miR-4253
- hsa-miR-888-3p
- hsa-miR-615-3p
- hsa-miR-24-3p
